Set: PMC8896392-12964 2022 823 MOESM6 ESM.xlsx-RAF1-RAF1 RAF1
Species: Homo sapiens
Database: Enrichr library Rummagene kinases
Study: PMC8896392
Set type: gene sets mined from supplementary tables of open-access papers
Resource: https://rummagene.com/

Genes (44):
- AR (androgen receptor)
- CNKSR1 (connector enhancer of kinase suppressor of Ras 1)
- ESR1 (estrogen receptor 1)
- ETS1 (ETS proto-oncogene 1, transcription factor)
- FYN (FYN proto-oncogene, Src family tyrosine kinase)
- GNB2 (G protein subunit beta 2)
- GNG4 (G protein subunit gamma 4)
- HRAS (HRas proto-oncogene, GTPase)
- IL2RB (interleukin 2 receptor subunit beta)
- JAK1 (Janus kinase 1)
- JAK2 (Janus kinase 2)
- KRAS (KRas proto-oncogene, GTPase)
- KRT18 (keratin 18)
- KRT8 (keratin 8)
- KSR1 (kinase suppressor of ras 1)
- LCK (LCK proto-oncogene, Src family tyrosine kinase)
- LTK (leukocyte receptor tyrosine kinase)
- MAP3K5 (mitogen-activated protein kinase kinase kinase 5)
- MAPK1 (mitogen-activated protein kinase 1)
- MAPK3 (mitogen-activated protein kinase 3)
- NRAS (NRAS proto-oncogene, GTPase)
- PAK1 (p21 (RAC1) activated kinase 1)
- PAK2 (p21 (RAC1) activated kinase 2)
- PDGFRB (platelet derived growth factor receptor beta)
- PPP1CC (protein phosphatase 1 catalytic subunit gamma)
- PRKACA (protein kinase cAMP-activated catalytic subunit alpha)
- PRKCA (protein kinase C alpha)
- PRKCD (protein kinase C delta)
- PRKCE (protein kinase C epsilon)
- RAP2A (RAP2A, member of RAS oncogene family)
- RB1 (RB transcriptional corepressor 1)
- RRAS (RAS related)
- RRAS2 (RAS related 2)
- RXRA (retinoid X receptor alpha)
- SPRY2 (sprouty RTK signaling antagonist 2)
- SRC (SRC proto-oncogene, non-receptor tyrosine kinase)
- STAT1 (signal transducer and activator of transcription 1)
- VAV1 (vav guanine nucleotide exchange factor 1)
- YWHAB (tyrosine 3-monooxygenase/tryptophan 5-monooxygenase activation protein beta)
- YWHAE (tyrosine 3-monooxygenase/tryptophan 5-monooxygenase activation protein epsilon)
- YWHAG (tyrosine 3-monooxygenase/tryptophan 5-monooxygenase activation protein gamma)
- YWHAH (tyrosine 3-monooxygenase/tryptophan 5-monooxygenase activation protein eta)
- YWHAQ (tyrosine 3-monooxygenase/tryptophan 5-monooxygenase activation protein theta)
- YWHAZ (tyrosine 3-monooxygenase/tryptophan 5-monooxygenase activation protein zeta)
